Organism: Mus musculus
Source: Alliance of Genome Resources curated wild-type expression (part 2 of 2)
Aspect: anatomical structure

Genes expressed here, continued:
- Pcbd1: (TS23, RNA in situ)
- Pcgf2: (TS23, RNA in situ)
- Pcsk6: (TS23, RNA in situ)
- Pdgfa: (TS23, RNA in situ)
- Pdgfra: (TS23, RNA in situ)
- Pdlim1: (TS23, RNA in situ)
- Pelo: (TS23, RNA in situ)
- Pex5: (TS23, RNA in situ)
- Pglyrp1: (TS23, RNA in situ)
- Pgrmc1 (progesterone receptor membrane component 1): (TS23, RNA in situ)
- Phb2: (TS23, RNA in situ)
- Phc1: (TS23, RNA in situ)
- Phf12: (TS23, RNA in situ)
- Phf14: (TS23, RNA in situ)
- Phf19 (PHD finger protein 19): (TS23, RNA in situ)
- Phf2: (TS23, RNA in situ)
- Phf20: (TS23, RNA in situ)
- Phf21a: (TS23, RNA in situ)
- Phf3: (TS23, RNA in situ)
- Phip: (TS23, RNA in situ)
- Pias4: (TS23, RNA in situ)
- Pik3r1: (TS23, RNA in situ)
- Pikfyve: (TS23, RNA in situ)
- Piwil1: (TS23, RNA in situ)
- Pja1: (TS23, RNA in situ)
- Pkhd1l1: (TS23, RNA in situ)
- Pkig (protein kinase inhibitor, gamma): (TS23, RNA in situ)
- Pknox2: (TS23, RNA in situ)
- Plag1: (TS23, RNA in situ)
- Plagl1: (TS23, RNA in situ)
- Plcb2: (TS23, RNA in situ)
- Plin3: (TS23, RNA in situ)
- Plxna1: (TS23, RNA in situ)
- Plxna2: (TS23, RNA in situ)
- Plxna3: (TS23, RNA in situ)
- Pml: (TS23, RNA in situ)
- Pnrc2: (TS23, RNA in situ)
- Pogz: (TS23, RNA in situ)
- Pole3: (TS23, RNA in situ)
- Pole4: (TS23, RNA in situ)
- Polr1e: (TS23, RNA in situ)
- Polr1h (RNA polymerase I subunit H): (TS23, RNA in situ)
- Polr2m: (TS23, RNA in situ)
- Porcn: (TS23, RNA in situ)
- Postn: (TS23, RNA in situ)
- Pou1f1: (TS23, RNA in situ)
- Pou3f1: (TS23, RNA in situ)
- Pou3f2: (TS23, RNA in situ)
- Pou6f1: (TS23, RNA in situ)
- Pou6f2: (TS23, RNA in situ)
- Ppbp: (TS23, RNA in situ)
- Ppp1r14b: (TS23, RNA in situ)
- Ppp2ca: (TS23, RNA in situ)
- Ppp2cb: (TS23, RNA in situ)
- Ppp2r1a: (TS23, RNA in situ)
- Ppp2r1b: (TS23, RNA in situ)
- Ppp3ca: (TS23, RNA in situ)
- Prdm5 (PR domain containing 5): (TS23, RNA in situ)
- Prickle1: (TS23, RNA in situ)
- Prickle3: (TS23, RNA in situ)
- Prkcb: (TS23, RNA in situ)
- Prkce: (TS23, RNA in situ)
- Prox2 (prospero homeobox 2): (TS23, RNA in situ)
- Prss23: (TS23, RNA in situ)
- Prss8: (TS23, RNA in situ)
- Psenen: (TS23, RNA in situ)
- Psmd14: (TS23, RNA in situ)
- Ptgr1: (TS23, RNA in situ)
- Ptprd: (TS23, RNA in situ)
- Qrich1: (TS23, RNA in situ)
- Rab1a: (TS23, RNA in situ)
- Rab3ip: (TS23, RNA in situ)
- Rabgef1: (TS23, RNA in situ)
- Rac3: (TS23, RNA in situ)
- Rack1: (TS23, RNA in situ)
- Raf1: (TS23, RNA in situ)
- Rai1: (TS23, RNA in situ)
- Rapgef1: (TS23, RNA in situ)
- Rara: (TS23, RNA in situ)
- Rarb: (TS23, RNA in situ)
- Rarg: (TS23, RNA in situ)
- Rarres2: (TS23, RNA in situ)
- Rassf8: (TS23, RNA in situ)
- Rbbp5 (retinoblastoma binding protein 5, histone lysine methyltransferase complex subunit): (TS23, RNA in situ)
- Rbm26: (TS23, RNA in situ)
- Rbpj: (TS23, RNA in situ)
- Rbsn: (TS23, RNA in situ)
- Rbx1: (TS23, RNA in situ)
- Rcbtb1: (TS23, RNA in situ)
- Rcor3 (REST corepressor 3): (TS23, RNA in situ)
- Rela (Rela proto-oncogene, NFKB subunit): (TS23, RNA in situ)
- Relt: (TS23, RNA in situ)
- Repin1 (replication initiator 1): (TS23, RNA in situ)
- Rere: (TS23, RNA in situ)
- Rest: (TS23, RNA in situ)
- Rfng: (TS23, RNA in situ)
- Rfx1 (regulatory factor X, 1 (influences HLA class II expression)): (TS23, RNA in situ)
- Rfx3: (TS23, RNA in situ)
- Rfx5: (TS23, RNA in situ)
- Rfxank (regulatory factor X-associated ankyrin-containing protein): (TS23, RNA in situ)
- Rhobtb3: (TS23, RNA in situ)
- Ring1: (TS23, RNA in situ)
- Rnf10: (TS23, RNA in situ)
- Rnf103: (TS23, RNA in situ)
- Rnf11 (ring finger protein 11): (TS23, RNA in situ)
- Rnf115: (TS23, RNA in situ)
- Rnf121: (TS23, RNA in situ)
- Rnf138: (TS23, RNA in situ)
- Rnf14: (TS23, RNA in situ)
- Rnf146: (TS23, RNA in situ)
- Rnf149: (TS23, RNA in situ)
- Rnf180: (TS23, RNA in situ)
- Rnf185: (TS23, RNA in situ)
- Rnf19a: (TS23, RNA in situ)
- Rnf20: (TS23, RNA in situ)
- Rnf220: (TS23, RNA in situ)
- Rnf24: (TS23, RNA in situ)
- Rnf26: (TS23, RNA in situ)
- Rnf32: (TS23, RNA in situ)
- Rnf34: (TS23, RNA in situ)
- Rnf4: (TS23, RNA in situ)
- Rnf40: (TS23, RNA in situ)
- Rnf43 (ring finger protein 43): (TS23, RNA in situ)
- Rnf6: (TS23, RNA in situ)
- Rnf7: (TS23, RNA in situ)
- Robo1: (TS23, RNA in situ)
- Robo4: (TS23, RNA in situ)
- Rock2: (TS23, RNA in situ)
- Rora: (TS23, RNA in situ)
- Rorc: (TS23, RNA in situ)
- Rps6kb1: (TS23, RNA in situ)
- Rpsa: (TS23, RNA in situ)
- Rreb1: (TS23, RNA in situ)
- Rsf1: (TS23, RNA in situ)
- Rtn3: (TS23, RNA in situ)
- Rufy1: (TS23, RNA in situ)
- Runx1: (TS23, RNA in situ)
- Rxfp2: (TS22, RNA in situ) PMID:31748609
- Rxra: (TS23, RNA in situ)
- Sap30bp: (TS23, RNA in situ)
- Satb1: (TS23, RNA in situ)
- Satb2 (special AT-rich sequence binding protein 2): (TS23, RNA in situ)
- Scarb2 (scavenger receptor class B, member 2): (TS23, RNA in situ)
- Scmh1: (TS23, RNA in situ)
- Scx: (TS23, RNA in situ)
- Sdc4: (TS23, RNA in situ)
- Sel1l (sel-1 suppressor of lin-12-like (C. elegans)): (TS23, RNA in situ)
- Sema3b: (TS23, RNA in situ)
- Sema3c: (TS23, RNA in situ)
- Sema3f: (TS23, RNA in situ)
- Sema4c: (TS23, RNA in situ)
- Sema4f: (TS23, RNA in situ)
- Sema5a: (TS23, RNA in situ)
- Sema5b: (TS23, RNA in situ)
- Sema6c: (TS23, RNA in situ)
- Sertad2: (TS23, RNA in situ)
- Sf1: (TS23, RNA in situ)
- Sf3a2: (TS23, RNA in situ)
- Sfrp1: (TS23, RNA in situ)
- Sh3rf1: (TS23, RNA in situ)
- Sharpin: (TS23, RNA in situ)
- Shox2: (TS23, RNA in situ)
- Sigmar1: (TS23, RNA in situ)
- Sin3b: (TS23, RNA in situ)
- Six4: (TS23, RNA in situ)
- Skp1: (TS23, RNA in situ)
- Slit2: (TS23, RNA in situ)
- Smad3: (TS23, RNA in situ)
- Smad4: (TS23, RNA in situ)
- Smad5: (TS23, RNA in situ)
- Smad7: (TS23, RNA in situ)
- Smarca1: (TS23, RNA in situ)
- Smarca2: (TS23, RNA in situ)
- Smarca4: (TS23, RNA in situ)
- Smarca5: (TS23, RNA in situ)
- Smarcal1: (TS23, RNA in situ)
- Smarcb1: (TS23, RNA in situ)
- Smarcc1 (SWI/SNF related BAF chromatin remodeling complex subunit C1): (TS23, RNA in situ)
- Smarcc2: (TS23, RNA in situ)
- Smarcd1: (TS23, RNA in situ)
- Smarcd2: (TS23, RNA in situ)
- Smarcd3: (TS23, RNA in situ)
- Smndc1: (TS23, RNA in situ)
- Smo: (TS23, RNA in situ)
- Smurf1: (TS23, RNA in situ)
- Smurf2: (TS23, RNA in situ)
- Snai1: (TS23, RNA in situ)
- Snai2: (TS23, RNA in situ)
- Snapc2: (TS23, RNA in situ)
- Snapc4: (TS23, RNA in situ)
- Snapc5: (TS23, RNA in situ)
- Snw1: (TS23, RNA in situ)
- Sort1 (sortilin 1): (TS23, RNA in situ)
- Sox12: (TS23, RNA in situ)
- Sox15: (TS23, RNA in situ)
- Sox4: (TS23, RNA in situ)
- Sox5: (TS23, RNA in situ)
- Sox6: (TS23, RNA in situ)
- Sox7: (TS23, RNA in situ)
- Sox9: (TS23, RNA in situ)
- Sp110: (TS23, RNA in situ)
- Sp3: (TS23, RNA in situ)
- Sp6: (TS23, RNA in situ)
- Sp7: (TS23, RNA in situ)
- Spen (spen family transcription repressor): (TS23, RNA in situ)
- Spi1: (TS23, RNA in situ)
- Spic: (TS23, RNA in situ)
- Spopl: (TS23, RNA in situ)
- Sppl2a: (TS23, RNA in situ)
- Spred2: (TS23, RNA in situ)
- Spryd4 (SPRY domain containing 4): (TS23, RNA in situ)
- Sqstm1: (TS23, RNA in situ)
- Srebf1: (TS23, RNA in situ)
- Srebf2: (TS23, RNA in situ)
- Srf: (TS23, RNA in situ)
- Srpra: (TS23, RNA in situ)
- Ssr1: (TS23, RNA in situ)
- Ssr2: (TS23, RNA in situ)
- Ssr3: (TS23, RNA in situ)
- Sst: (TS23, RNA in situ)
- Stab1: (TS23, RNA in situ)
- Stab2: (TS23, RNA in situ)
- Stat1: (TS23, RNA in situ)
- Stat3: (TS23, RNA in situ)
- Stbd1 (starch binding domain 1): (TS23, RNA in situ)
- Stk3: (TS23, RNA in situ)
- Stmn1: (TS23, RNA in situ)
- Stmn2: (TS23, RNA in situ)
- Ston1: (TS23, RNA in situ)
- Sub1: (TS23, RNA in situ)
- Supt4a: (TS23, RNA in situ)
- Supt6: (TS23, RNA in situ)
- Suv39h1: (TS23, RNA in situ)
- Syngr1: (TS23, RNA in situ)
- Synj2bp: (TS23, RNA in situ)
- Tab1: (TS23, RNA in situ)
- Tacc3: (TS23, RNA in situ)
- Taf11: (TS23, RNA in situ)
- Taf4b: (TS23, RNA in situ)
- Taf5l: (TS23, RNA in situ)
- Taf7: (TS23, RNA in situ)
- Taf9: (TS23, RNA in situ)
- Tagln: (TS23, RNA in situ)
- Tardbp: (TS23, RNA in situ)
- Tbc1d2b: (TS23, RNA in situ)
- Tbl1x: (TS23, RNA in situ)
- Tbl3: (TS23, RNA in situ)
- Tbx10: (TS23, RNA in situ)
- Tbx15: (TS23, RNA in situ)
- Tbx19: (TS23, RNA in situ)
- Tbx2: (TS23, RNA in situ)
- Tbx20: (TS23, RNA in situ)
- Tbx21: (TS23, RNA in situ)
- Tbx3: (TS23, RNA in situ)
- Tbx5: (TS23, RNA in situ)
- Tbx6: (TS23, RNA in situ)
- Tcea1: (TS23, RNA in situ)
- Tcea3 (transcription elongation factor A (SII), 3): (TS23, RNA in situ)
- Tceal8: (TS23, RNA in situ)
- Tcf19: (TS23, RNA in situ)
- Tcf21: (TS23, RNA in situ)
- Tcf25: (TS23, RNA in situ)
- Tcf4: (TS23, RNA in situ)
- Tcf7l1: (TS23, RNA in situ)
- Tcf7l2: (TS23, RNA in situ)
- Tead3: (TS23, RNA in situ)
- Tef: (TS23, RNA in situ)
- Tert: (TS23, RNA in situ)
- Tfap2d: (TS23, RNA in situ)
- Tfap4: (TS23, RNA in situ)
- Tfcp2 (transcription factor CP2): (TS23, RNA in situ)
- Tfdp1: (TS23, RNA in situ)
- Tfe3: (TS23, RNA in situ)
- Tfeb: (TS23, RNA in situ)
- Tgfb1i1: (TS23, RNA in situ)
- Tgfb2: (TS23, RNA in situ)
- Tgfbr2 (transforming growth factor, beta receptor II): (TS23, RNA in situ)
- Tgif2: (TS23, RNA in situ)
- Tgif2lx1: (TS23, RNA in situ)
- Thap4: (TS23, RNA in situ)
- Thrap3: (TS23, RNA in situ)
- Ticam1: (TS23, RNA in situ)
- Timm10: (TS23, RNA in situ)
- Timm8b: (TS23, RNA in situ)
- Timm9 (translocase of inner mitochondrial membrane 9): (TS23, RNA in situ)
- Tjp2: (TS23, RNA in situ)
- Tle1: (TS23, RNA in situ)
- Tle3 (transducin-like enhancer of split 3): (TS23, RNA in situ)
- Tmem68: (TS23, RNA in situ)
- Tmpo: (TS23, RNA in situ)
- Tnfaip3: (TS23, RNA in situ)
- Tnfrsf12a: (TS23, RNA in situ)
- Tnfsf11: (TS23, RNA in situ)
- Tnfsf13b: (TS23, RNA in situ)
- Tns2: (TS23, RNA in situ)
- Tomm20: (TS23, RNA in situ)
- Tomm22: (TS23, RNA in situ)
- Tomm6: (TS23, RNA in situ)
- Top3a: (TS23, RNA in situ)
- Tox: (TS23, RNA in situ)
- Tox4: (TS23, RNA in situ)
- Traf2: (TS23, RNA in situ)
- Traf3: (TS23, RNA in situ)
- Traf4: (TS23, RNA in situ)
- Traf7: (TS23, RNA in situ)
- Trak2 (trafficking protein, kinesin binding 2): (TS23, RNA in situ)
- Trem2: (TS23, RNA in situ)
- Trerf1 (transcriptional regulating factor 1): (TS23, RNA in situ)
- Trhr2: (TS23, RNA in situ)
- Trim12c: (TS23, RNA in situ)
- Trim13: (TS23, RNA in situ)
- Trim14: (TS23, RNA in situ)
- Trim16: (TS23, RNA in situ)
- Trim2: (TS23, RNA in situ)
- Trim24: (TS23, RNA in situ)
- Trim25: (TS23, RNA in situ)
- Trim26: (TS23, RNA in situ)
- Trim27: (TS23, RNA in situ)
- Trim3: (TS23, RNA in situ)
- Trim30a: (TS23, RNA in situ)
- Trim32: (TS23, RNA in situ)
- Trim33: (TS23, RNA in situ)
- Trim37: (TS23, RNA in situ)
- Trim39: (TS23, RNA in situ)
- Trim44: (TS23, RNA in situ)
- Trim47: (TS23, RNA in situ)
- Trim59: (TS23, RNA in situ)
- Trim62: (TS23, RNA in situ)
- Trim8: (TS23, RNA in situ)
- Trim9: (TS23, RNA in situ)
- Trip12: (TS23, RNA in situ)
- Trip4: (TS23, RNA in situ)
- Trip6: (TS23, RNA in situ)
- Trp53: (TS23, RNA in situ)
- Trp53rkb: (TS23, RNA in situ)
- Trpm5: (TS23, RNA in situ)
- Trps1: (TS23, RNA in situ)
- Tsc22d1 (TSC22 domain family, member 1): (TS23, RNA in situ)
- Tsc22d3: (TS23, RNA in situ)
- Tsc22d4: (TS23, RNA in situ)
- Tshz1: (TS23, RNA in situ)
- Tshz2: (TS23, RNA in situ)
- Tspan13: (TS23, RNA in situ)
- Tspo: (TS23, RNA in situ)
- Tst: (TS23, RNA in situ)
- Ttf1: (TS23, RNA in situ)
- Twist1: (TS23, RNA in situ)
- Twist2 (twist basic helix-loop-helix transcription factor 2): (TS23, RNA in situ)
- U2af1: (TS23, RNA in situ)
- Ubox5: (TS23, RNA in situ)
- Ubr7 (ubiquitin protein ligase E3 component n-recognin 7 (putative)): (TS23, RNA in situ)
- Ubtf: (TS23, RNA in situ)
- Uhrf1: (TS23, RNA in situ)
- Uhrf2 (ubiquitin-like, containing PHD and RING finger domains 2): (TS23, RNA in situ)
- Uty: (TS23, RNA in situ)
- Vangl2: (TS23, RNA in situ)
- Vegfa: (TS23, RNA in situ)
- Vegfc: (TS23, RNA in situ)
- Vps72: (TS23, RNA in situ)
- Wasl: (TS23, RNA in situ)
- Wbp4: (TS23, RNA in situ)
- Wiz: (TS23, RNA in situ)
- Wnt11: (TS23, RNA in situ)
- Wnt16: (TS23, RNA in situ)
- Wnt4: (TS23, RNA in situ)
- Wnt5a: (TS23, RNA in situ)
- Wnt5b (WNT family member 5B): (TS23, RNA in situ)
- Wnt7a: (TS23, RNA in situ)
- Wnt9b: (TS23, RNA in situ)
- Wt1: (TS23, RNA in situ)
- Wwc1: (TS23, RNA in situ)
- Wwtr1: (TS23, RNA in situ)
- Xbp1: (TS23, RNA in situ)
- Xiap: (TS23, RNA in situ)
- Yeats4: (TS23, RNA in situ)
- Zbbx: (TS23, RNA in situ)
- Zbtb1: (TS23, RNA in situ)
- Zbtb11: (TS23, RNA in situ)
- Zbtb17: (TS23, RNA in situ)
- Zbtb18: (TS23, RNA in situ)
- Zbtb20: (TS23, RNA in situ)
- Zbtb21: (TS23, RNA in situ)
- Zbtb22 (zinc finger and BTB domain containing 22): (TS23, RNA in situ)
- Zbtb24 (zinc finger and BTB domain containing 24): (TS23, RNA in situ)
- Zbtb25: (TS23, RNA in situ)
- Zbtb3: (TS23, RNA in situ)
- Zbtb37: (TS23, RNA in situ)
- Zbtb38: (TS23, RNA in situ)
- Zbtb4: (TS23, RNA in situ)
- Zbtb40: (TS23, RNA in situ)
- Zbtb43: (TS23, RNA in situ)
- Zbtb7a: (TS23, RNA in situ)
- Zbtb9: (TS23, RNA in situ)
- Zc3h3 (zinc finger CCCH type containing 3): (TS23, RNA in situ)
- Zc3h6: (TS23, RNA in situ)
- Zcchc14: (TS23, RNA in situ)
- Zdhhc16: (TS23, RNA in situ)
- Zeb2: (TS23, RNA in situ)
- Zfand5: (TS23, RNA in situ)
- Zfhx3 (zinc finger homeobox 3): (TS23, RNA in situ)
- Zfp105: (TS23, RNA in situ)
- Zfp106: (TS23, RNA in situ)
- Zfp108 (zinc finger protein 108): (TS23, RNA in situ)
- Zfp11: (TS23, RNA in situ)
- Zfp111: (TS23, RNA in situ)
- Zfp113: (TS23, RNA in situ)
- Zfp12: (TS23, RNA in situ)
- Zfp120: (TS23, RNA in situ)
- Zfp13: (TS23, RNA in situ)
- Zfp142: (TS23, RNA in situ)
- Zfp148 (zinc finger protein 148): (TS23, RNA in situ)
- Zfp180: (TS23, RNA in situ)
- Zfp185: (TS23, RNA in situ)
- Zfp213: (TS23, RNA in situ)
- Zfp219: (TS23, RNA in situ)
- Zfp236: (TS23, RNA in situ)
- Zfp239 (zinc finger protein 239): (TS23, RNA in situ)
- Zfp24: (TS23, RNA in situ)
- Zfp260: (TS23, RNA in situ)
- Zfp263: (TS23, RNA in situ)
- Zfp277: (TS23, RNA in situ)
- Zfp281: (TS23, RNA in situ)
- Zfp282: (TS23, RNA in situ)
- Zfp286: (TS23, RNA in situ)
- Zfp3 (zinc finger protein 3): (TS23, RNA in situ)
- Zfp322a: (TS23, RNA in situ)
- Zfp324: (TS23, RNA in situ)
- Zfp326: (TS23, RNA in situ)
- Zfp329: (TS23, RNA in situ)
- Zfp334: (TS23, RNA in situ)
- Zfp341: (TS23, RNA in situ)
- Zfp346: (TS23, RNA in situ)
- Zfp354b: (TS23, RNA in situ)
- Zfp358 (zinc finger protein 358): (TS23, RNA in situ)
- Zfp369: (TS23, RNA in situ)
- Zfp36l1: (TS23, RNA in situ)
- Zfp382: (TS23, RNA in situ)
- Zfp384: (TS23, RNA in situ)
- Zfp386: (TS23, RNA in situ)
- Zfp398: (TS23, RNA in situ)
- Zfp41: (TS23, RNA in situ)
- Zfp422: (TS23, RNA in situ)
- Zfp445: (TS23, RNA in situ)
- Zfp446 (zinc finger protein 446): (TS23, RNA in situ)
- Zfp462: (TS23, RNA in situ)
- Zfp51: (TS23, RNA in situ)
- Zfp513: (TS23, RNA in situ)
- Zfp516: (TS23, RNA in situ)
- Zfp524: (TS23, RNA in situ)
- Zfp526: (TS23, RNA in situ)
- Zfp53: (TS23, RNA in situ)
- Zfp532: (TS23, RNA in situ)
- Zfp536: (TS23, RNA in situ)
- Zfp54: (TS23, RNA in situ)
- Zfp553: (TS23, RNA in situ)
- Zfp566: (TS23, RNA in situ)
- Zfp574: (TS23, RNA in situ)
- Zfp592: (TS23, RNA in situ)
- Zfp597: (TS23, RNA in situ)
- Zfp60: (TS23, RNA in situ)
- Zfp606: (TS23, RNA in situ)
- Zfp61: (TS23, RNA in situ)
- Zfp62: (TS23, RNA in situ)
- Zfp623: (TS23, RNA in situ)
- Zfp626: (TS23, RNA in situ)
- Zfp628: (TS23, RNA in situ)
- Zfp629 (zinc finger protein 629): (TS23, RNA in situ)
- Zfp639: (TS23, RNA in situ)
- Zfp64: (TS23, RNA in situ)
- Zfp646: (TS23, RNA in situ)
- Zfp647 (zinc finger protein 647): (TS23, RNA in situ)
- Zfp653 (zinc finger protein 653): (TS23, RNA in situ)
- Zfp668: (TS23, RNA in situ)
- Zfp68: (TS23, RNA in situ)
- Zfp687: (TS23, RNA in situ)
- Zfp688: (TS23, RNA in situ)
- Zfp715 (zinc finger protein 715): (TS23, RNA in situ)
- Zfp747: (TS23, RNA in situ)
- Zfp758 (zinc finger protein 758): (TS23, RNA in situ)
- Zfp760 (zinc finger protein 760): (TS23, RNA in situ)
- Zfp764: (TS23, RNA in situ)
- Zfp768: (TS23, RNA in situ)
- Zfp780b: (TS23, RNA in situ)
- Zfp809 (zinc finger protein 809): (TS23, RNA in situ)
- Zfp810 (zinc finger protein 810): (TS23, RNA in situ)
- Zfp821: (TS23, RNA in situ)
- Zfp825: (TS23, RNA in situ)
- Zfp846: (TS23, RNA in situ)
- Zfp862-ps: (TS23, RNA in situ)
- Zfp87: (TS23, RNA in situ)
- Zfp879: (TS23, RNA in situ)
- Zfp93: (TS23, RNA in situ)
- Zfp937: (TS23, RNA in situ)
- Zfp94: (TS23, RNA in situ)
- Zfp954: (TS23, RNA in situ)
- Zfp991: (TS23, RNA in situ)
- Zfpl1: (TS23, RNA in situ)
- Zfpm1: (TS23, RNA in situ)
- Zfr: (TS23, RNA in situ)
- Zfx: (TS23, RNA in situ)
- Zfy1: (TS23, RNA in situ)
- Zfyve16: (TS23, RNA in situ)
- Zfyve9: (TS23, RNA in situ)
- Zhx3: (TS23, RNA in situ)
- Zic4: (TS23, RNA in situ)
- Zik1: (TS23, RNA in situ)
- Zim1: (TS23, RNA in situ)
- Zim3: (TS23, RNA in situ)
- Zkscan1: (TS23, RNA in situ)
- Zkscan14: (TS23, RNA in situ)
- Zkscan17: (TS23, RNA in situ)
- Zkscan2: (TS23, RNA in situ)
- Zkscan3: (TS23, RNA in situ)
- Zkscan5: (TS23, RNA in situ)
- Zkscan6: (TS23, RNA in situ)
- Zmat2: (TS23, RNA in situ)
- Zmat3: (TS23, RNA in situ)
- Zmat5: (TS23, RNA in situ)
- Zmiz2: (TS23, RNA in situ)
- Zmym5: (TS23, RNA in situ)
- Zmynd8: (TS23, RNA in situ)
- Znrf1: (TS23, RNA in situ)
- Zranb1: (TS23, RNA in situ)
- Zranb2: (TS23, RNA in situ)
- Zscan12: (TS23, RNA in situ)
- Zscan20 (zinc finger and SCAN domains 20): (TS23, RNA in situ)
- Zscan22: (TS23, RNA in situ)
- Zxdb: (TS23, RNA in situ)

Further genes annotated to more specific terms (125):
Hoxa13, Mpeg1, Apcdd1, 4921509J17Rik, Col16a1, Prr5l, Ctnnb1, Pgr, Sox2, Krt8, Cpm, Dmd, Pcgf1, Crygc, Irs4, Tfap2b, 4933438K21Rik, Grid2, 5230400M03Rik, Efnb2, Tle4, Lnx1, Ptgfr, Igfbp2, Usf1,
Gja1, Sp1, Serpinb3b, Egfl6, C1qa, Cyp3a11, Ttr, Sbspon, Kcnk1, Smc2, Syt13, Epha4, Dsc3, Isl1, Cldn3, Entpd3, Dlx5, Mgp, Bnipl, Myl9, Fkbp5, Nr3c1, Kcnab1, Foxa1, Prr36,
Cyp1b1, Cyp3a41a, Mybpc1, Htr3b, S100a6, Enpep, Lef1, Smoc2, Sostdc1, Col19a1, Tcf7, Mfap4, Zic3, Fbxw2, Prdm1, Lrrn4, Cmklr2, Col17a1, 2310076G05Rik, Col6a1, Maf, Tspan12, 1110059G02Rik, Aire, Frzb,
Cldn7, Hoxb13, Hs3st3b1, Mpzl2, Gstt3, Rhbg, Mafb, Acp3, Myh11, Slc14a1, Ano9, Cldn6, Aldoa, Lin28a, Dlx6os3, Kcna4, Krt15, Tbx4, Mup11, Il17re, Dsg2, Unc5d, Atp1b1, C130075A20Rik, Tfap2c,
Slc35f2, Thbd, Mal2, Clca1, Krt19, Pitx2, Gucy1a1, Ripk4, Dlx6os1, Leat1, Tbc1d8, Krt6a, Scel, Atf3, Cxcl14, Dgkk, Trpm1, Foxa2, Lhfpl3, Wif1, Esr1, Btc, Gata3, Dkk1, Dbndd2

Structure: female associated reproductive structure
Identifier: EMAPA:28540
Parent terms: part of female reproductive system
Child terms with annotated genes: mesovarium (12); Mullerian tubercle (3); genital tubercle of female (139)
